TEAD4 (part 2 of 4)
Homo sapiens, Harmonizome dataset ENCODE Transcription Factor Targets

TEA domain family member 4. This gene product is a member of the transcriptional enhancer factor (TEF) family of transcription factors, which contain the TEA/ATTS DNA-binding domain. It is preferentially expressed in the skeletal muscle, and binds to the M-CAT regulatory element found in promoters of muscle-specific genes to direct their gene expression. Alternatively spliced transcripts encoding distinct isoforms, some of which are translated through the use of a non-AUG (UUG) initiation codon, have been described for this gene. [provided by RefSeq, Jul 2008] (NCBI Entrez Gene Database, 7004)

Link: http://www.ncbi.nlm.nih.gov/gene/7004
Set type: transcription factor
Association: target gene-transcription factor associations by binding of transcription factor near transcription start site of gene
Measurement: transcription factor DNA-binding by ChIP-seq

Genes, continued:
DDB1, DDB2, DDC, DDHD1, DDHD2, DDI2, DDIAS, DDIT3, DDIT4, DDOST, DDR2, DDRGK1, DDT, DDTL, DDX1, DDX11, DDX11L1, DDX11L10, DDX11L2, DDX11L9, DDX12P, DDX17, DDX18, DDX19A, DDX19B,
DDX20, DDX21, DDX23, DDX25, DDX27, DDX28, DDX31, DDX39A, DDX39B, DDX3X, DDX41, DDX42, DDX46, DDX47, DDX49, DDX5, DDX50, DDX51, DDX54, DDX55, DDX56, DDX59, DDX6, DDX60, DDX60L,
DEAF1, DECR1, DECR2, DEDD, DEDD2, DEF6, DEF8, DEFA6, DEFB113, DEFB124, DEFB129, DEFB133, DEGS1, DEK, DELE1, DEMA1, DENND1A, DENND1B, DENND1C, DENND2C, DENND2D, DENND3, DENND4A, DENND4B, DENND5A,
DENND5B, DENND6A, DENR, DEPDC1, DEPDC1B, DEPDC4, DEPDC5, DEPDC7, DEPP1, DERA, DERL1, DERL2, DES, DESI1, DESI2, DET1, DFFA, DFFB, DGAT1, DGAT2, DGCR2, DGCR5, DGCR6, DGCR6L, DGCR8,
DGKA, DGKD, DGKE, DGKH, DGKZ, DGLUCY, DGUOK, DHCR24, DHCR7, DHDDS, DHDH, DHFR, DHFR2, DHODH, DHPS, DHRS1, DHRS11, DHRS12, DHRS13, DHRS2, DHRS3, DHRS4, DHRS4-AS1, DHRS4L1, DHRS7,
DHRS7B, DHRSX, DHTKD1, DHX15, DHX29, DHX30, DHX32, DHX33, DHX34, DHX35, DHX36, DHX38, DHX40, DHX57, DHX58, DHX8, DHX9, DIABLO, DIAPH1, DIAPH3, DICER1, DICER1-AS1, DIDO1, DIMT1, DIP2A,
DIP2B, DIP2C-AS1, DIPK1A, DIPK2A, DIRAS1, DIRAS3, DIRC3, DIS3L, DIS3L2, DISC1, DISP2, DISP3, DIXDC1, DKC1, DKFZP434A062, DKFZP434J0226, DKK1, DKK3, DKKL1, DLAT, DLD, DLEC1, DLEU1, DLEU2, DLG1,
DLG2, DLG3, DLG4, DLG5, DLGAP1, DLGAP4, DLGAP5, DLK2, DLL4, DLST, DLX1, DLX2, DLX3, DLX4, DLX5, DLX6, DMAC2, DMAC2L, DMAP1, DMBX1, DMC1, DMPK, DMRT1, DMRTA2, DMRTB1,
DMRTC2, DMTF1, DMTN, DMXL1, DMXL2, DNA2, DNAAF1, DNAAF11, DNAAF19, DNAAF2, DNAAF3, DNAAF4-CCPG1, DNAAF5, DNAAF6, DNAAF8, DNAAF9, DNAH14, DNAH3, DNAH6, DNAH7, DNAI1, DNAI7, DNAJA1, DNAJA2, DNAJA3,
DNAJB1, DNAJB11, DNAJB12, DNAJB14, DNAJB2, DNAJB3P, DNAJB4, DNAJB5, DNAJB6, DNAJB8, DNAJB9, DNAJC1, DNAJC10, DNAJC11, DNAJC14, DNAJC16, DNAJC17, DNAJC18, DNAJC19, DNAJC2, DNAJC21, DNAJC22, DNAJC24, DNAJC25, DNAJC25-GNG10,
DNAJC27, DNAJC27-AS1, DNAJC28, DNAJC3, DNAJC30, DNAJC4, DNAJC5, DNAJC5B, DNAJC6, DNAJC7, DNAJC8, DNAJC9, DNAJC9-AS1, DNAL1, DNALI1, DNASE1, DNASE1L1, DNASE1L2, DNASE2, DNER, DNLZ, DNM1, DNM1L, DNM1P46, DNM2,
DNM3, DNM3OS, DNMBP, DNMBP-AS1, DNMT1, DNMT3A, DNMT3B, DNPH1, DNTTIP1, DNTTIP2, DOC2A, DOC2GP, DOCK1, DOCK11, DOCK4, DOCK5, DOCK7, DOCK8, DOCK8-AS1, DOCK9, DOHH, DOK1, DOK2, DOK3, DOK5,
DOK6, DOK7, DOLK, DONSON, DOP1A, DOP1B, DORIP1, DOT1L, DPAGT1, DPF2, DPF3, DPH1, DPH2, DPH3, DPH5, DPH6, DPH7, DPM1, DPM2, DPM3, DPP10, DPP3, DPP4, DPP7, DPP8,
DPP9, DPPA2, DPPA4, DPY19L1, DPY19L2, DPY19L2P2, DPY19L2P4, DPY19L3, DPY19L4, DPY30, DPYD, DPYSL3, DPYSL4, DPYSL5, DQX1, DR1, DRAM1, DRAM2, DRAP1, DRAXIN, DRC12, DRC3, DRC4, DRC7, DRC8,
DRC9, DRD1, DRD2, DRD3, DRD4, DRG1, DRG2, DROSHA, DSC2, DSC3, DSCAM, DSCAM-AS1, DSCC1, DSCR4, DSCR8, DSCR9, DSE, DSN1, DSP, DST, DSTN, DSTNP2, DSTYK, DTD2, DTHD1,
DTL, DTNA, DTNB, DTNBP1, DTWD1, DTWD2, DTX2, DTX4, DTYMK, DUOX1, DUOXA1, DUS1L, DUS2, DUS3L, DUS4L, DUSP1, DUSP10, DUSP11, DUSP12, DUSP13B, DUSP14, DUSP16, DUSP18, DUSP19, DUSP2,
DUSP21, DUSP23, DUSP26, DUSP28, DUSP29, DUSP3, DUSP4, DUSP5, DUSP5P1, DUSP6, DUSP7, DUT, DVL1, DVL2, DVL3, DXO, DYDC1, DYDC2, DYM, DYNC1H1, DYNC1I2, DYNC1LI1, DYNC1LI2, DYNC2H1, DYNC2LI1,
DYNLL1, DYNLL2, DYNLRB1, DYNLRB2, DYNLT1, DYRK1A, DYRK1B, DYRK2, DYRK3, DYSF, DZANK1, DZIP1L, DZIP3, E2F1, E2F2, E2F3, E2F4, E2F5, E2F6, E2F7, E2F8, E4F1, EAF1, EAF2, EAPP,
EARS2, EBAG9, EBF1, EBNA1BP2, EBP, EBPL, ECD, ECE1, ECE2, ECEL1, ECEL1P2, ECH1, ECHDC1, ECI1, ECI2, ECM1, ECPAS, ECSCR, ECSIT, ECT2, EDA, EDARADD, EDC3, EDC4, EDEM1,
EDEM2, EDEM3, EDF1, EDIL3, EDN1, EDN2, EEA1, EED, EEF1A1, EEF1AKMT1, EEF1AKMT2, EEF1AKMT3, EEF1B2, EEF1D, EEF1E1, EEF1E1-BLOC1S5, EEF1G, EEF2, EEF2K, EEF2KMT, EEFSEC, EEIG1, EEIG2, EEPD1, EFCAB10,
EFCAB11, EFCAB12, EFCAB13, EFCAB14, EFCAB7, EFCC1, EFEMP1, EFEMP2, EFHB, EFHC1, EFHC2, EFHD1, EFL1, EFNA1, EFNA3, EFNA4, EFNA5, EFNB2, EFNB3, EFR3B, EFTUD2, EGF, EGFEM1P, EGFL7, EGLN1,
EGLN2, EGLN3, EGOT, EGR1, EGR2, EGR3, EGR4, EHBP1, EHBP1L1, EHD1, EHD2, EHD3, EHD4, EHF, EHHADH, EHMT1, EI24, EID1, EID2, EID2B, EID3, EIF1, EIF1AD, EIF1AX, EIF1B,
EIF2A, EIF2AK1, EIF2AK2, EIF2AK3, EIF2AK4, EIF2B1, EIF2B2, EIF2B3, EIF2B4, EIF2B5, EIF2D, EIF2S1, EIF2S2, EIF2S3, EIF3A, EIF3B, EIF3CL, EIF3D, EIF3E, EIF3F, EIF3G, EIF3H, EIF3I, EIF3J, EIF3K,
EIF3L, EIF3M, EIF4A1, EIF4A2, EIF4A3, EIF4B, EIF4E, EIF4E1B, EIF4E2, EIF4E3, EIF4EBP1, EIF4EBP2, EIF4EBP3, EIF4ENIF1, EIF4G1, EIF4G2, EIF4G3, EIF4H, EIF5, EIF5A, EIF5A2, EIF5B, EIF6, ELAC1, ELAC2,
ELANE, ELAPOR1, ELAPOR2, ELAVL1, ELAVL2, ELAVL3, ELAVL4, ELF1, ELF3, ELF4, ELFN2, ELK1, ELK3, ELK4, ELL, ELL2, ELL3, ELMO1, ELMO3, ELMOD1, ELMOD2, ELMOD3, ELN, ELOF1, ELOVL1,
ELOVL2, ELOVL3, ELOVL4, ELOVL5, ELOVL6, ELOVL7, ELP1, ELP2, ELP3, ELP4, ELP5, ELP6, ELSPBP1, EMB, EMBP1, EMC1, EMC10, EMC2, EMC3, EMC4, EMC6, EMC7, EMC8, EMC9, EMD,
EME1, EME2, EMG1, EMILIN1, EMILIN2, EML2, EML3, EML4, EML6, EMP1, EMP2, EMP3, EMSY, EMX1, EMX2, EN1, ENAH, ENC1, ENDOG, ENDOV, ENKUR, ENO1, ENO1-AS1, ENO2, ENO3,
ENO4, ENOPH1, ENOSF1, ENOX1, ENPP1, ENPP2, ENPP3, ENSA, ENTPD2, ENTPD3-AS1, ENTPD4, ENTPD7, ENTR1, ENTREP1, ENTREP3, ENY2, EOGT, EOLA1, EOLA2, EOMES, EP300, EP400, EP400P1, EPAS1, EPB41,
EPB41L2, EPB41L4A, EPB41L4A-AS1, EPB41L4B, EPB41L5, EPB42, EPC1, EPC2, EPCAM, EPCIP-AS1, EPDR1, EPHA1, EPHA10, EPHA2, EPHA3, EPHA4, EPHA5, EPHA6, EPHA7, EPHB1, EPHB3, EPHB4, EPHX1, EPHX2, EPHX3,
EPM2A, EPM2AIP1, EPN1, EPN3, EPO, EPOP, EPOR, EPPK1, EPRS1, EPS15, EPS8, EPS8L1, EPS8L2, EPS8L3, EPSTI1, ERAL1, ERAP1, ERAP2, ERBB2, ERBB3, ERBB4, ERBIN, ERC1, ERC2, ERCC1,
ERCC2, ERCC3, ERCC4, ERCC5, ERCC6, ERCC6L, ERCC6L2, ERCC6L2-AS1, ERCC8, EREG, ERF, ERG, ERG28, ERGIC1, ERGIC2, ERGIC3, ERH, ERI1, ERI2, ERI3, ERICH1, ERICH5, ERICH6, ERLEC1, ERLIN1,
ERLIN2, ERMAP, ERMARD, ERMP1, ERN1, ERO1A, ERO1B, ERP29, ERP44, ERRFI1, ERV3-1, ERVFRD-1, ERVMER34-1, ERVV-2, ESAM, ESCO1, ESCO2, ESD, ESF1, ESPL1, ESPN, ESPNL, ESR2, ESRG, ESRP1,
ESRP2, ESRRA, ESS2, ESYT1, ESYT2, ESYT3, ETAA1, ETF1, ETFA, ETFB, ETFBKMT, ETFDH, ETFRF1, ETHE1, ETNK1, ETNK2, ETS2, ETV1, ETV2, ETV3, ETV4, ETV5, ETV6, ETV7, EVA1A,
EVA1B, EVA1C, EVI2B, EVI5, EVL, EVPL, EVX1, EWSAT1, EWSR1, EXD1, EXD2, EXD3, EXO1, EXOC1, EXOC2, EXOC3L1, EXOC3L4, EXOC4, EXOC5, EXOC6B, EXOC7, EXOC8, EXOG, EXOSC10, EXOSC2,
EXOSC3, EXOSC4, EXOSC5, EXOSC6, EXOSC7, EXOSC8, EXOSC9, EXPH5, EXT1, EXT2, EXTL2, EXTL3, EYA1, EYA3, EYA4, EZH1, EZH2, EZR, F10, F11, F11R, F13A1, F13B, F2, F2R,
F2RL1, F2RL3, F5, F7, F8, FA2H, FAAH, FAAH2, FAAP100, FAAP20, FAAP24, FABP1, FABP3, FABP5, FABP5P3, FABP6, FADD, FADS1, FADS2, FADS3, FAF1, FAF2, FAH, FAHD1, FAHD2A,
FAHD2B, FAIM, FAM107A, FAM110C, FAM111A, FAM114A2, FAM117A, FAM117B, FAM120A, FAM120A2P, FAM120AOS, FAM120B, FAM124A, FAM124B, FAM131A, FAM133A, FAM133B, FAM135A, FAM138A, FAM138B, FAM138C, FAM138D, FAM138E, FAM138F, FAM13A,
FAM13B, FAM149B1, FAM151B, FAM161A, FAM161B, FAM162A, FAM162B, FAM167A, FAM167B, FAM168A, FAM168B, FAM169A, FAM171A2, FAM171B, FAM174B, FAM174C, FAM177A1, FAM177B, FAM184A, FAM185A, FAM186A, FAM193B, FAM199X, FAM201A, FAM204A,
FAM20B, FAM20C, FAM216A, FAM217B, FAM218A, FAM219A, FAM219B, FAM220A, FAM221A, FAM222A, FAM222B, FAM225A, FAM225B, FAM227B, FAM229B, FAM234A, FAM234B, FAM241A, FAM241B, FAM24A, FAM24B, FAM24B-CUZD1, FAM32A, FAM3A, FAM3B,
FAM3C, FAM41C, FAM43A, FAM47E, FAM47E-STBD1, FAM50B, FAM53A, FAM53B, FAM53C, FAM76A, FAM76B, FAM78A, FAM78B, FAM81B, FAM86B1, FAM86B2, FAM86DP, FAM86FP, FAM86HP, FAM89A, FAM89B, FAM8A1, FAM91A1, FAN1, FANCA,
FANCB, FANCC, FANCD2, FANCD2OS, FANCE, FANCF, FANCG, FANCI, FANCL, FANCM, FAP, FAR1, FARP1, FARP2, FARS2, FARSA, FARSB, FAS, FASN, FASTK, FASTKD1, FASTKD2, FASTKD3, FASTKD5, FAT1,
FAT2, FAT4, FAU, FAXC, FAXDC2, FBF1, FBH1, FBL, FBLL1, FBLN5, FBLN7, FBN1, FBN2, FBXL12, FBXL13, FBXL14, FBXL15, FBXL16, FBXL17, FBXL18, FBXL19-AS1, FBXL20, FBXL3, FBXL4, FBXL5,
FBXL6, FBXL7, FBXL8, FBXL9P, FBXO11, FBXO15, FBXO16, FBXO17, FBXO2, FBXO21, FBXO22, FBXO24, FBXO27, FBXO28, FBXO30, FBXO31, FBXO32, FBXO33, FBXO34, FBXO36, FBXO38, FBXO39, FBXO4, FBXO40, FBXO41,
FBXO42, FBXO43, FBXO44, FBXO45, FBXO46, FBXO48, FBXO5, FBXO6, FBXO7, FBXO8, FBXO9, FBXW11, FBXW2, FBXW4, FBXW4P1, FBXW5, FBXW7, FBXW8, FBXW9, FCAMR, FCER1A, FCF1, FCGR2A, FCGRT, FCHO1,
FCHO2, FCHSD2, FCN3, FCRLA, FCRLB, FCSK, FDFT1, FDPS, FDX2, FDXACB1, FDXR, FECH, FEM1A, FEM1B, FEM1C, FEN1, FER, FER1L6-AS1, FERD3L, FERMT1, FERMT2, FERMT3, FERRY3, FES, FEZ1,
FEZ2, FFAR1, FFAR4, FGA, FGB, FGD1, FGD2, FGD4, FGD6, FGF12, FGF14, FGF14-IT1, FGF18, FGF19, FGF2, FGF20, FGF21, FGF22, FGF4, FGF5, FGF8, FGF9, FGFBP1, FGFBP3, FGFR1,
FGFR1OP2, FGFR2, FGFR3, FGFR4, FGFRL1, FGG, FGGY, FGL1, FH, FHAD1, FHIP1B, FHIP2B, FHIT, FHL2, FHL3, FHOD1, FHOD3, FIBP, FIGN, FIGNL1, FILIP1L, FIMP1, FIP1L1, FIRRM, FIS1,
FITM2, FIZ1, FJX1, FKBP14, FKBP15, FKBP1B, FKBP2, FKBP3, FKBP4, FKBP5, FKBP7, FKBP8, FKBP9, FKBPL, FLAD1, FLCN, FLII, FLJ13224, FLJ21408, FLJ33534, FLJ36777, FLJ37201, FLJ39080, FLJ40194, FLJ42351,
FLJ42627, FLJ44511, FLNA, FLNB, FLNC, FLOT2, FLRT2, FLT3, FLT3LG, FLVCR1, FLVCR1-DT, FLVCR2, FLYWCH1, FLYWCH2, FMC1, FMN1, FMNL1, FMNL2, FMNL3, FMO4, FMR1, FN1, FN3K, FNBP1, FNBP1L,
FNBP4, FNDC11, FNDC3A, FNDC3B, FNDC4, FNDC5, FNDC8, FNIP1, FNIP2, FNTA, FNTB, FOCAD, FOS, FOSB, FOSL1, FOSL2, FOXA1, FOXA2, FOXA3, FOXB1, FOXC2, FOXD1, FOXD2, FOXD3, FOXG1,
FOXH1, FOXI2, FOXJ1, FOXJ2, FOXJ3, FOXK1, FOXK2, FOXL2, FOXL2NB, FOXM1, FOXN1, FOXN2, FOXO3, FOXO4, FOXP1, FOXP2, FOXP4, FOXQ1, FOXRED1, FOXRED2, FPGS, FPGT, FPGT-TNNI3K, FPR3, FRA10AC1,
FRAS1, FRAT1, FRAT2, FREM2, FREM3, FRG1, FRG1BP, FRK, FRMD3, FRMD5, FRMD6-AS1, FRMD7, FRMD8, FRRS1, FRRS1L, FRS2, FRS3, FRY, FRYL, FRZB, FSAF1, FSCN1, FSD1L, FSIP1, FSIP2,
FST, FSTL1, FSTL3, FSTL4, FSTL5, FTCD, FTH1, FTL, FTLP10, FTO, FTSJ1, FTSJ3, FTX, FUBP1, FUBP3, FUCA1, FUCA2, FUNDC1, FUNDC2, FUOM, FURIN, FUS, FUT1, FUT2BP, FUT4,
FUT5, FUT8, FUT9, FUZ, FXN, FXR1, FXR2, FXYD1, FXYD3, FXYD5, FXYD7, FYB2, FYCO1, FYN, FYTTD1, FZD1, FZD2, FZD3, FZD4, FZD5, FZD6, FZD7, FZD8, FZD9, FZR1,
G0S2, G2E3, G3BP1, G3BP2, G6PC3, G6PD, GAA, GAB1, GAB2, GAB3, GABARAP, GABARAPL1, GABARAPL2, GABBR2, GABPA, GABPB1, GABPB1-IT1, GABPB2, GABRA1, GABRB1, GABRB3, GABRD, GABRE, GABRG2, GAD1,
GAD2, GADD45A, GADD45B, GADD45G, GADD45GIP1, GADL1, GAK, GAL3ST1, GAL3ST2, GAL3ST3, GAL3ST4, GALC, GALE, GALK1, GALK2, GALM, GALNS, GALNT11, GALNT12, GALNT13, GALNT14, GALNT16, GALNT18, GALNT2, GALNT3,
GALNT4, GALNT5, GALNT6, GALNT7, GALNT8, GALNTL6, GALR2, GALR3, GALT, GAMT, GAN, GANAB, GANC, GAP43, GAPDH, GAPVD1, GAR1, GAREM1, GARIN2, GARIN5A, GARRE1, GARS1, GART, GAS1, GAS2,
GAS2L1, GAS2L3, GAS5, GAS6, GASK1A, GASK1B, GATA1, GATA2, GATA3, GATA6, GATAD1, GATAD2A, GATAD2B, GATB, GATC, GATD1, GATD3, GATM, GBA1, GBA1LP, GBE1, GBF1, GBP2, GBP3, GBP4,
GBP5, GBX2, GCA, GCAT, GCC1, GCC2, GCDH, GCFC2, GCHFR, GCKR, GCLC, GCLM, GCM2, GCN1, GCNT1, GCNT2, GCOM1, GCSAM, GCSAML, GCSH, GDAP1, GDAP1L1, GDE1, GDF11, GDF15,
GDF2, GDF6, GDF7, GDF9, GDI2, GDNF, GDPD1, GDPD2, GDPD3, GDPD4, GDPD5, GDPGP1, GEM, GEMIN2, GEMIN4, GEMIN5, GEMIN6, GEMIN7, GEMIN8, GEMIN8P4, GEN1, GET3, GET4, GFAP, GFER,
GFI1B, GFM1, GFM2, GFOD1, GFOD2, GFPT1, GFRA2, GFRA3, GGA1, GGA2, GGA3, GGACT, GGCT, GGCX, GGH, GGN, GGNBP2, GGPS1, GGT7, GH1, GHITM, GHR, GHRL, GHRLOS, GHSR,
GID8, GIGYF2, GIMAP4, GIMAP5, GIN1, GINM1, GINS1, GINS2, GINS3, GINS4, GIPC1, GIPC2, GIPR, GIT2, GJA10, GJA3, GJD2, GJD3, GJD4, GK, GK5, GLA, GLB1, GLB1L, GLB1L2,
GLCCI1, GLCE, GLE1, GLG1, GLI1, GLI3, GLI4, GLIPR1L1, GLIPR1L2, GLIPR2, GLIS2, GLIS3, GLIS3-AS1, GLMN, GLMP, GLO1, GLOD4, GLRA1, GLRA2, GLRA3, GLRX, GLRX2, GLRX5, GLS, GLT8D1,
GLT8D2, GLTPD2, GLUD1, GLUD2, GLUL, GLYCTK, GLYR1, GM2A, GMCL1, GMDS, GMEB1, GMEB2, GMFB, GMFG, GMIP, GMNN, GMPPA, GMPPB, GMPR, GMPR2, GMPS, GNA11, GNA12, GNA13, GNAI1,
GNAI2, GNAI3, GNAL, GNAO1, GNAO1-AS1, GNAQ, GNB1, GNB1L, GNB2, GNB3, GNB4, GNE, GNG10, GNG11, GNG12, GNG3, GNG4, GNG5, GNG7, GNL3, GNL3L, GNPAT, GNPDA1, GNPDA2, GNPNAT1,
GNPTG, GNRHR2, GOLGA1, GOLGA2, GOLGA3, GOLGA4, GOLGA5, GOLGA6D, GOLGA7B, GOLGA8A, GOLGA8B, GOLIM4, GOLM1, GOLM2, GOLPH3, GOLPH3L, GOLT1A, GOLT1B, GON4L, GOPC, GORAB, GORASP1, GORASP2, GOSR1, GOSR2,
GOT1, GOT1L1, GOT2, GP1BB, GP6, GPAA1, GPALPP1, GPAM, GPAT3, GPATCH1, GPATCH11, GPATCH3, GPATCH4, GPATCH8, GPBP1, GPBP1L1, GPC1, GPC2, GPC3, GPC4, GPC6, GPCPD1, GPD1L, GPD2, GPHN,
GPHRA, GPHRB, GPKOW, GPM6A, GPN1, GPN2, GPN3, GPR107, GPR108, GPR132, GPR135, GPR137, GPR137C, GPR148, GPR150, GPR155, GPR157, GPR158, GPR160, GPR161, GPR176, GPR180, GPR183, GPR19, GPR26,
GPR27, GPR3, GPR35, GPR37, GPR37L1, GPR39, GPR45, GPR6, GPR62, GPR63, GPR78, GPR83, GPR85, GPR88, GPRC5A, GPRC5C, GPRIN1, GPRIN2, GPS1, GPS2, GPSM1, GPSM2, GPT2, GPX1, GPX2,
GPX4, GPX5, GPX8, GRAMD1A, GRAMD1C, GRAMD2A, GRAMD2B, GRAP2, GRB10, GRB2, GRB7, GREB1, GREM1, GRHL1, GRHL2, GRHL3, GRHPR, GRIA1, GRIA2, GRIA4, GRID2, GRIK4, GRIN1, GRIN2A, GRIN2B,
GRIN3A, GRIP1, GRIPAP1, GRK2, GRK4, GRK5, GRK6, GRM1, GRM2, GRM3, GRM4, GRM6, GRM8, GRN, GRPEL1, GRPEL2, GRPR, GRSF1, GRWD1, GSDMB, GSDMD, GSDME, GSE1, GSK3A, GSK3B,
GSN, GSPT1, GSR, GSS, GSTA2, GSTA4, GSTA7P, GSTCD, GSTK1, GSTM4, GSTO1, GSTP1, GSTT1, GSTT2, GSTZ1, GSX1, GSX2, GTF2A1, GTF2B, GTF2E1, GTF2E2, GTF2F1, GTF2F2, GTF2H1, GTF2H2,
GTF2H2B, GTF2H2C, GTF2H2C_2, GTF2H3, GTF2H5, GTF2I, GTF2IP1, GTF2IRD1, GTF2IRD2, GTF2IRD2B, GTF3A, GTF3C2, GTF3C3, GTF3C4, GTF3C5, GTF3C6, GTPBP1, GTPBP10, GTPBP2, GTPBP3, GTPBP4, GTPBP8, GTSF1, GTSF1L, GUCA1B,
GUCA2A, GUCD1, GUCY1A1, GUCY1A2, GUCY1B1, GUCY2EP, GUF1, GUK1, GULP1, GUSB, GUSBP1, GUSBP11, GUSBP2, GUSBP3, GUSBP4, GUSBP5, GXYLT1, GYG1, GYPA, GYPB, GYPC, GYPE, GYS1, H1-0, H1-10,
H1-10-AS1, H1-2, H1-3, H1-4, H1-5, H1-9P, H2AC1, H2AC11, H2AC12, H2AC13, H2AC14, H2AC15, H2AC16, H2AC17, H2AC18, H2AC19, H2AC20, H2AC21, H2AC25, H2AC4, H2AC6, H2AC7, H2AC8, H2AJ, H2AX,
H2AZ1, H2AZ2, H2BC1, H2BC11, H2BC12, H2BC13, H2BC14, H2BC15, H2BC17, H2BC18, H2BC20P, H2BC21, H2BC26, H2BC3, H2BC4, H2BC5, H2BC6, H2BC7, H2BC8, H2BC9, H3-3A, H3-3B, H3C1, H3C10, H3C11,
H3C12, H3C13, H3C14, H3C15, H3C2, H3C3, H3C4, H3C6, H3C7, H3P6, H4C1, H4C11, H4C12, H4C13, H4C14, H4C15, H4C16, H4C2, H4C3, H4C4, H4C5, H4C6, H4C8, H4C9, H6PD,
HAAO, HABP2, HACD1, HACD2, HACD3, HACE1, HACL1, HACL2, HADH, HADHA, HADHB, HAGH, HAGHL, HAL, HAMP, HAND2, HAND2-AS1, HAP1, HAPLN3, HAPSTR1, HAR1B, HARBI1, HARS1, HARS2, HAS2,
HAS2-AS1, HAS3, HASPIN, HAT1, HAUS2, HAUS3, HAUS4, HAUS6, HAUS7, HAUS8, HAVCR1, HAX1, HBA1, HBA2, HBB, HBBP1, HBD, HBEGF, HBP1, HBQ1, HBS1L, HCFC1, HCFC1R1, HCFC2, HCG11,
HCG18, HCG25, HCN1, HCN2, HCN3, HCRT, HCST, HDAC1, HDAC11, HDAC2, HDAC3, HDAC4, HDAC5, HDAC6, HDAC7, HDAC8, HDDC2, HDDC3, HDGF, HDGFL2, HDGFL3, HDHD2, HDHD5, HDHD5-AS1, HDIP1,
HDLBP, HEATR1, HEATR5A, HEATR5B, HEATR6, HEBP1, HEBP2, HECA, HECTD1, HECTD2, HECTD3, HECTD4, HECW1, HECW2, HEG1, HELB, HELLS, HELQ, HELT, HELZ, HEMGN, HEMK1, HEMK2, HEPACAM, HEPH,
HERC1, HERC3, HERC4, HERC5, HERC6, HERPUD1, HERPUD2, HES1, HES2, HES3, HES4, HES5, HES6, HES7, HESX1, HEXA, HEXA-AS1, HEXB, HEXIM1, HEXIM2, HEY1, HEYL, HFE, HFM1, HGD,
HGFAC, HGS, HGSNAT, HHAT, HHATL, HHEX, HHIP, HIBADH, HIBCH, HIC1, HIF1A, HIF1A-AS2, HIF1AN, HIGD1A, HIGD2A, HIGD2B, HIKESHI, HILPDA, HINFP, HINT1, HINT2, HINT3, HIP1, HIP1R, HIPK1,
HIPK2, HIPK3, HIRA, HIRIP3, HIVEP1, HIVEP2, HJURP, HJV, HKDC1, HLA-E, HLCS, HLF, HLTF, HLX, HM13, HMBOX1, HMBS, HMCES, HMCN1, HMG20A, HMG20B, HMGA1, HMGA1P7, HMGA2, HMGB1,
HMGB2, HMGCL, HMGCLL1, HMGCR, HMGCS1, HMGN1, HMGN2, HMGN3, HMGN4, HMGN5, HMGXB3, HMGXB4, HMMR, HMOX1, HMOX2, HMX1, HMX2, HMX3, HNF1A, HNF1A-AS1, HNF4A, HNMT, HNRNPA0, HNRNPA1, HNRNPA1L2,
HNRNPA1P10, HNRNPA2B1, HNRNPA3, HNRNPAB, HNRNPC, HNRNPD, HNRNPDL, HNRNPF, HNRNPH1, HNRNPH2, HNRNPH3, HNRNPK, HNRNPL, HNRNPLL, HNRNPM, HNRNPR, HNRNPU, HNRNPUL1, HNRNPUL2, HNRNPUL2-BSCL2, HOATZ, HOMER1, HOMER3, HOMEZ, HOOK2,
HOOK3, HOTAIRM1, HOXA1, HOXA10, HOXA10-HOXA9, HOXA4, HOXA5, HOXB2, HOXB3, HOXB4, HOXB5, HOXB6, HOXB7, HOXB9, HOXC12, HOXC13, HOXC4, HOXC5, HOXC6, HOXC9, HOXD1, HOXD11, HOXD8, HP, HP1BP3,
HPCA, HPCAL1, HPCAL4, HPD, HPDL, HPF1, HPGD, HPN, HPR, HPRT1, HPS1, HPS3, HPS4, HPS5, HPS6, HPSE, HPSE2, HPX, HR, HRAS, HRC, HRCT1, HRG, HRH1, HRH3,
HROB, HS1BP3, HS2ST1, HS3ST1, HS3ST2, HS3ST3A1, HS3ST3B1, HS6ST1, HSBP1L1, HSCB, HSD11B1L, HSD11B2, HSD17B1, HSD17B11, HSD17B14, HSD17B2, HSD17B4, HSD17B7, HSD3B7, HSDL1, HSDL2, HSF1, HSF2BP, HSF4, HSP90AA1,
HSP90AB1, HSP90B1, HSPA13, HSPA14, HSPA1L, HSPA2, HSPA4, HSPA4L, HSPA5, HSPA6, HSPA8, HSPA9, HSPB1, HSPB2, HSPB2-C11orf52, HSPB3, HSPB6, HSPB7, HSPB8, HSPBAP1, HSPBP1, HSPD1, HSPE1, HSPE1-MOB4, HSPG2,
HSPH1, HTATIP2, HTATSF1, HTR1A, HTR1B, HTR1D, HTR3B, HTR5A, HTR7P1, HTRA2, HTT, HTT-AS, HULC, HUNK, HUS1, HUS1B, HVCN1, HYAL2, HYAL3, HYCC1, HYCC2, HYDIN, HYI, HYKK, HYLS1,
HYOU1, HYPK, IAH1, IARS1, IARS2, IBA57, IBTK, ICA1, ICA1L, ICAM1, ICAM4, ICAM5, ICE1, ICE2, ICMT, ICOSLG, ID1, ID2, ID3, ID4, IDE, IDH1, IDH2, IDH3A, IDH3B,
IDH3G, IDI1, IDNK, IDUA, IER2, IER3, IER5, IER5L, IFFO1, IFFO2, IFI16, IFI27, IFI30, IFI35, IFI6, IFIH1, IFIT1, IFIT2, IFIT3, IFITM1, IFITM2, IFITM3, IFITM5, IFNAR1, IFNAR2,
IFNGR1, IFNGR2, IFRD1, IFRD2, IFT122, IFT140, IFT20, IFT22, IFT25, IFT38, IFT43, IFT46, IFT52, IFT74, IFT80, IFT88, IFTAP, IGBP1, IGDCC3, IGDCC4, IGF1, IGF1R, IGF2BP1, IGF2BP2, IGF2BP2-AS1,
IGF2BP3, IGF2R, IGFALS, IGFBP2, IGFBP3, IGFBP4, IGFBP5, IGFBP6, IGFBP7, IGFBPL1, IGFLR1, IGFN1, IGHMBP2, IGSF23, IGSF8, IGSF9, IGSF9B, IHH, IK, IKBIP, IKBKB, IKBKG, IKZF1, IKZF2, IKZF3,
IKZF4, IL10, IL10RA, IL10RB, IL11, IL11RA, IL12A, IL13RA1, IL15, IL15RA, IL17C, IL17D, IL17F, IL17RA, IL17RB, IL17RC, IL17RE, IL18, IL18BP, IL18RAP, IL19, IL1A, IL1B, IL1R1, IL1R2,
IL1RAP, IL20RB, IL21, IL23A, IL27, IL27RA, IL32, IL33R, IL4, IL40, IL4I1, IL4R, IL5RA, IL6, IL6R, IL6ST, IL7, IL7R, IL9R, ILF2, ILF3, ILK, ILKAP, ILRUN, IMMP1L,
IMMP2L, IMMT, IMP3, IMP4, IMPA1, IMPA2, IMPACT, IMPDH1, IMPDH2, INA, INAFM1, INAVA, INCA1, INCENP, INF2, ING1, ING2, ING3, ING4, ING5, INHA, INHBC, INHBE, INIP, INKA1,
INKA2, INO80, INO80B, INO80B-WBP1, INO80C, INO80D, INO80E, INPP1, INPP4A, INPP5A, INPP5B, INPP5D, INPP5E, INPP5F, INPP5K, INPPL1, INSIG1, INSIG2, INSM1, INSM2, INSR, INSRR, INSYN2B, INTS1, INTS10,
INTS12, INTS13, INTS15, INTS2, INTS3, INTS4, INTS5, INTS6, INTS6L, INTS7, INTS8, INTS9, INTU, INVS, IP6K1, IP6K2, IP6K3, IPCEF1, IPMK, IPO11, IPO13, IPO4, IPO7, IPO9, IPPK,
IQCB1, IQCC, IQCE, IQCF2, IQCF5, IQCH, IQCK, IQCN, IQGAP1, IQGAP2, IQSEC3, IQUB, IRAG1-AS1, IRAG2, IRAK1BP1, IRAK2, IRAK3, IRAK4, IREB2, IRF1, IRF2, IRF2BP1, IRF2BP2, IRF2BPL, IRF3,
IRF4, IRF7, IRF8, IRF9, IRGQ, IRS1, IRS2, IRX2, IRX2-DT, IRX3, IRX4, IRX5, IRX6, ISCA1, ISCA2, ISCU, ISG15, ISG20, ISG20L2, ISL2, ISLR2, ISM1, ISM2, ISOC1, ISOC2,
IST1, ISX, ISY1, ISY1-RAB43, ISYNA1, ITCH, ITFG1, ITFG2, ITGA1, ITGA11, ITGA2, ITGA2B, ITGA3, ITGA4, ITGA5, ITGA6, ITGA8, ITGAE, ITGAV, ITGB1, ITGB1BP1, ITGB2, ITGB3, ITGB3BP, ITGB4,
ITGB5, ITGB8, ITIH1, ITIH2, ITIH3, ITIH4, ITIH5, ITM2A, ITM2B, ITM2C, ITPA, ITPK1-AS1, ITPKA, ITPKC, ITPR1, ITPR2, ITPR3, ITPRIP, ITPRIPL2, ITSN1, ITSN2, IVNS1ABP, IWS1, IYD, IZUMO1,
IZUMO4, JADE1, JADE2, JADE3, JAG1, JAG2, JAGN1, JAK1, JAK2, JAK3, JAKMIP1, JAKMIP2, JARID2, JCAD, JDP2, JKAMP, JMJD1C, JMJD4, JMJD6, JMJD7, JMJD7-PLA2G4B, JMJD8, JMY, JOSD1, JOSD2,
JPH1, JPH2, JPT1, JPX, JRK, JRKL, JTB, JUN, JUNB, JUND, JUP, KAAG1, KANK1, KANK2, KANK3, KANSL1L, KANSL2, KANSL3, KARS1, KAT2B, KAT5, KAT6A, KAT6B, KAT7, KAT8,
KATNA1, KATNB1, KATNBL1, KAZALD1, KAZN, KBTBD2, KBTBD3, KBTBD4, KBTBD6, KBTBD7, KBTBD8, KCMF1, KCNA1, KCNA2, KCNA6, KCNB1, KCNC1, KCNC2, KCNC3, KCND1, KCND2, KCND3, KCNE1, KCNE3, KCNE5,
KCNF1, KCNG3, KCNH1, KCNH2, KCNH4, KCNH6, KCNH8, KCNIP1, KCNJ11, KCNJ13, KCNJ2, KCNJ3, KCNJ4, KCNJ5, KCNJ5-AS1, KCNJ6, KCNJ8, KCNJ9, KCNK1, KCNK12, KCNK15, KCNK17, KCNK2, KCNK3, KCNK5,
KCNK6, KCNMB3, KCNN1, KCNN2, KCNN3, KCNN4, KCNQ1OT1, KCNQ2, KCNQ4, KCNQ5, KCNRG, KCNS2, KCNS3, KCNT2, KCNV1, KCTD10, KCTD11, KCTD12, KCTD13, KCTD15, KCTD18, KCTD19, KCTD2, KCTD20, KCTD21,
KCTD3, KCTD5, KCTD6, KCTD7, KCTD8, KCTD9, KDELR1, KDELR2, KDELR3, KDF1, KDM1A, KDM1B, KDM2A, KDM2B, KDM3A, KDM3B, KDM4A, KDM4B, KDM4C, KDM4D, KDM5A, KDM5B, KDM5C, KDM5D, KDM6A,
KDM6B, KDM7A, KDM8, KDR, KDSR, KEAP1, KEL, KGD4, KHDC1, KHDC1L, KHDC4, KHDRBS1, KHK, KHSRP, KIAA0040, KIAA0232, KIAA0319L, KIAA0513, KIAA0586, KIAA0753, KIAA0825, KIAA1143, KIAA1191, KIAA1217, KIAA1328,
KIAA1549L, KIAA1586, KIAA1958, KIAA2013, KICS2, KIDINS220, KIF11, KIF12, KIF13A, KIF13B, KIF14, KIF15, KIF16B, KIF18A, KIF18B, KIF1A, KIF1B, KIF1C, KIF20A, KIF20B, KIF21A, KIF22, KIF23, KIF24, KIF26A,
KIF26B, KIF27, KIF2A, KIF2C, KIF3A, KIF3B, KIF3C, KIF4B, KIF5A, KIF5B, KIF5C, KIF9, KIFAP3, KIFBP, KIFC2, KIFC3, KIN, KIR2DL3, KIR3DL2, KIR3DL3, KIRREL2, KIRREL3-AS3, KISS1, KISS1R, KIT,
KITLG, KIZ, KLB, KLC1, KLC2, KLC3, KLC4, KLF1, KLF10, KLF11, KLF12, KLF13, KLF15, KLF16, KLF2, KLF3, KLF4, KLF5, KLF6, KLF7, KLF9, KLHDC1, KLHDC10, KLHDC2, KLHDC3,
KLHDC4, KLHDC7A, KLHDC8A, KLHDC8B, KLHDC9, KLHL11, KLHL12, KLHL14, KLHL15, KLHL17, KLHL18, KLHL2, KLHL20, KLHL21, KLHL22, KLHL23, KLHL24, KLHL26, KLHL27, KLHL28, KLHL3, KLHL30, KLHL32, KLHL35, KLHL36
